Organism: Xenopus laevis
Source: Gene Ontology annotations
Aspect: molecular function
Evidence codes: IEA electronic annotation; ISS sequence or structural similarity

Genes annotated directly (2):
- rbm22.S (RNA binding motif protein 22 S homeolog): enables, ISS
- prpf8.S (pre-mRNA processing factor 8 S homeolog): enables, IEA

Further genes annotated to more specific terms (1):
- mettl16.L (methyltransferase 16, RNA N6-adenosine L homeolog)

GO term: U6 snRNA binding
Binding to a U6 small nuclear RNA (U6 snRNA).
Identifier: GO:0017070
Parent terms: is a snRNA binding
Child terms with annotated genes: U6 snRNA 3'-end binding (1)
